Gene list: telomere maintenance via telomerase (GO:0007004)
Species: Caenorhabditis elegans
Database: WormEnrichr library Coexpression Predicted GO Biological Process 2018
Set type: genes predicted for the term from their co-expression with genes already linked to it

Genes (126):
act-2, apc-1, aptf-3, ari-1.3, ari-1.4, athp-2, bath-42, bub-3, C27F2.10, capg-2, cdk-1, cec-3, cfp-1, cid-1, cku-70, csn-3, ctf-4, czw-1, ddx-17, drh-3, drsh-1, dscc-1, dsh-2, efl-1, ergo-1,
eri-1, eri-5, F13B12.1, F40F8.11, F56F11.4, fbxl-2, fcp-1, fem-3, flh-1, fzy-1, gad-1, gld-3, gon-4, gpaa-1, H35B03.2, hcf-1, him-10, him-17, hira-1, hsr-9, ifet-1, ify-1, imb-2, imp-1, isw-1,
isy-1, kle-2, lex-1, lig-1, lin-35, lin-53, lmn-1, lrr-1, M18.3, mcm-10, mcm-4, mcm-7, meg-4, mett-10, mlh-1, mog-1, mre-11, msh-2, nasp-2, ndc-80, nop-1, npp-10, npp-15, npp-19, npp-2,
npp-5, nrde-4, orc-5, pafo-1, pash-1, patr-1, pcn-1, pgs-1, plk-1, plrg-1, pold-1, pri-1, prp-31, prps-1, rad-51, ran-1, rcor-1, rcq-5, rde-8, rfc-4, rnh-2, rnr-1, rnr-2, row-1, rpa-1,
rsa-1, san-1, sel-10, skp-1, slc-17.2, slx-1, smg-4, smn-1, spd-5, spt-16, sun-1, sut-6, syf-3, T16G12.6, tdp-1, tftc-3, tim-1, toe-2, tsp-12, ubc-7, ubq-1, vps-39, wdr-5.1, xpo-7, zen-4,
zhp-3
